Transcription factor: BARX1 (BARX homeobox 1)
Species: Homo sapiens
Database: ChEA3 tissue library, osteoblast
Content: genes co-expressed with the factor in samples of this tissue

Co-expressed genes (300):
RELN ATP5MGP2 RAC2 MYPN HOXA4 HOXD8 HOXC6 TRH RP3-437C15.1 RP11-1012A1.4 AC243587.1 HMGN2P5 RP11-761N21.2 ASNSP4 HMGN2P23 RP11-481E4.1 HMGN2P3 RP11-51F16.8 AC079922.2 CKS1BP3 GS1-184P14.2 MTND2P9 SNRPFP1 SKINT1L AC009302.2
PPP1R14BP3 RP11-402P6.12 RWDD4P2 RP11-713H12.1 RP11-681N23.1 FDX1P1 RPL36AP15 LDHAP4 RPS26P34 RPS20P22 RPS20P24 RP11-430C1.2 RPL36AP39 SPTLC1P1 RPL18AP3 MTND2P28 MTND5P11 HOXC4 AC024592.12 AC009336.19 RPL36P16 CTB-63M22.1 CTC-512J14.7 KLHL2P1 EVX1
RP11-212D19.4 EEF1A1P5 KRT18P10 HOXC10 CTD-2369P2.12 CTD-2244C20.1 SPDYE5 FER1L4 RP11-334L9.1 CTD-2342I9.1 GAPDHP70 RP11-447L10.1 HOXC5 RPL3P4 EIF4HP1 RP11-436H11.1 CASP8 BNIP3P1 RP11-234A1.1 SNRPEP4 RP11-474G23.1 RPS4XP20 MTCYBP7 RPS20P2 RP11-244H3.4
CD4 RHOT1P3 RPS16P9 RPL23AP59 MAPRE2 MTATP6P1 RP11-819M15.2 GLTP HOXA3 ARLN RP11-85G20.2 AC092642.1 CYTIP RPS26P28 MBD2 OR51J1 RPL6P27 AC104843.3 RPS26P6 LSM12P1 SPDYE6 KRT18P44 RP11-326E7.1 GNRHR2P1 ALDOC
EPB41L1 MTCYBP18 HOXA7 MAPK3 KRTAP1-5 EEF1A1P11 PRELID3BP5 NPIPA2 RP11-231C14.4 PARP3 HMGN2P38 HOXA1 LAPTM4BP2 AC098817.5 CTD-2014N11.1 DUXAP6 E2F6P2 MTND1P27 OR4F2P RP11-197O8.1 AP000275.64 RP11-272G22.3 RP11-504E21.1 GYS1 RP11-555K2.2
DLX3 RP3-507I15.1 HOXA2 ALKBH5 SRGAP1 AP000619.6 LHX9 RP11-347C12.1 RP11-420O16.2 MTND6P18 RP5-1099D15.1 RPL26P31 RP11-5O23.1 ATP6V1G2-DDX39B CD68 NKX2-2 FAUP2 CES1P1 RP11-164C12.1 HOXA9 RP1-317E23.6 RP11-261C10.7 EEF1A1P16 HOXC8 CCNB1IP1P1
AC022210.2 SDHDP2 PDK1 PES1P2 APLP1 FGF7P1 RP11-507E23.1 RP11-757O6.4 NBEAL1 RP11-330L19.1 NRN1 SCUBE3 SKAP2 OLA1P1 ABCC11 MTCO1P18 SLC25A5P2 RPL12P32 CFAP96 GPR146 FEM1AP1 PSMD12P1 RP11-1046B16.1 RPS26P15 HOXD4
CNOT4 IGFBP3 BNIP3 STXBP1 JSRP1 ECM1 RERGL SPAG4 TERF1P4 TCP11L1 SLC7A13 NPIPA7 CYCSP1 ANO3 HOXA5 F8 CCL28 AC025750.5 NIFKP2 VWA1 AC098614.2 PTMAP5 POTEKP RP11-629P16.1 RP11-566K11.2
KRT34 RP11-166B2.1 SPDYE1 DOK1 EIF3IP1 HSPB7 RPL23AP30 RP11-269C4.1 NPM1P21 CTB-60B18.22 ATXN2 PEDS1 SHANK2 RP11-141P6.1 SRP9P1 S100B MYADM TCEA1P2 AC104634.3 AC011933.2 RP11-216N21.1 LXN ERGIC1 HMGN2P7 PYGM
ITGB1P1 ANKRD37 KCNA7 SLC1A1 THAP12P3 RPL23AP12 SLC25A20P1 RP11-598P20.5 TBC1D22A LLNLF-176F2.1 KNOP1P5 ZMYND8 AC009487.6 MTRNR2L7 SLC35E1 STK35 TXNDC15 ZNF725P GPER1 CD40 RP11-445P17.5 TRAM2 FST NFASC RPL35AP32
NPIPB11 TIMCCP1 HNRNPA1P42 GPI KLF7 ELL2 UQCRHL AC011530.4 MTCYBP16 SYNPO SH3BGR RPS4XP22 DGKB PPFIA4 SETP4 RPS20P25 CALM3 BNIP3L LDHAP7 STS CA12 RP11-274B21.2 PCDHGA12 NDUFC2-KCTD14 RP11-568K15.1
AC006486.9 VEGFC NLGN1 PTER AQP7P1 USP17L3 AC006011.4 CCDC89 ARHGAP42P2 RPL12P38 NDNF RP11-762B21.5 SNHG28 FAM161B MTND5P13 AC073072.7 MTCO1P14 RIPK3 CDK19 SACK1H VN1R2 SLC16A2 ANO7 ACTG1P14 RPSAP46
